# negative regulation of toll-like receptor signaling pathway

Organism: Homo sapiens
Source: Gene Ontology annotations
Aspect: biological process
Evidence codes: IBA biological aspect of ancestor; IDA direct assay; IEA electronic annotation; IMP mutant phenotype; ISS sequence or structural similarity

Any process that stops, prevents, or reduces the frequency, rate, or extent of toll-like receptor signaling pathway.

Genes annotated directly (13):
- MIR19A (microRNA 19a): involved in, IMP (occurs in stromal cell; occurs in spleen) PMID:26041742
- LRRC14 (leucine rich repeat containing 14): involved in, IDA PMID:27426725; IBA
- OTUD4 (OTU deubiquitinase 4): involved in, IDA PMID:29395066; IBA; IEA
- MIR17 (microRNA 17): involved in, IMP (occurs in stromal cell; occurs in spleen) PMID:26041742
- CACTIN (cactin, spliceosome C complex subunit): involved in, IDA PMID:20829348
- ARRB2 (arrestin beta 2): involved in, IEA
- NLRP2B (NLR family pyrin domain containing 2B): involved in, IMP PMID:24871464
- GPR108 (G protein-coupled receptor 108): involved in, ISS; IBA
- NFKBIL1 (NFKB inhibitor like 1): involved in, IDA PMID:20829348; IBA
- YWHAE (tyrosine 3-monooxygenase/tryptophan 5-monooxygenase activation protein epsilon): involved in, IDA PMID:35343654
- PDPK1 (3-phosphoinositide dependent protein kinase 1): involved in, IEA
- IRAK3 (interleukin 1 receptor associated kinase 3): involved in, IEA; ISS PMID:12150927
- RNF115 (ring finger protein 115): involved in, IDA PMID:35343654; IBA

Genes annotated directly: involved in, ISS; IEA (4):
- GPS2 (G protein pathway suppressor 2)
- LGR4 (leucine rich repeat containing G protein-coupled receptor 4)
- SMPDL3B (sphingomyelin phosphodiesterase acid like 3B)
- TYRO3 (TYRO3 protein tyrosine kinase)

Further genes annotated to more specific terms (7):
- CD300LF (CD300 molecule like family member f)
- SARM1 (sterile alpha and TIR motif containing 1)
- TGFB1 (transforming growth factor beta 1)
- SMURF2 (SMAD specific E3 ubiquitin protein ligase 2)
- SMAD6 (SMAD family member 6)
- SMURF1 (SMAD specific E3 ubiquitin protein ligase 1)
- CD300A (CD300a molecule)

Identifier: GO:0034122
Synonyms: negative regulation of TLR signaling pathway; negative regulation of toll-like receptor signalling pathway
Parent terms: is a negative regulation of immune system process; is a negative regulation of signal transduction; is a regulation of toll-like receptor signaling pathway
Regulates: negatively regulates toll-like receptor signaling pathway
Child terms with annotated genes: negative regulation of MyD88-dependent toll-like receptor signaling pathway (6); negative regulation of MyD88-independent toll-like receptor signaling pathway (1)
